Organism: Homo sapiens
Source: Enrichr library Rare Diseases AutoRIF ARCHS4 Predictions
Set type: genes associated with a disease
Resource: https://amp.pharm.mssm.edu/geneshot/

Genes (200):
A2ML1, AADACL2, AADACL3, ABCA12, ADGRF4, AHNAK2, ALDH3B2, ALOX12B, ALOX15B, ALOXE3, ALS2CL, ANXA8, ANXA8L1, AQP3, ARHGEF37, ASPRV1, AWAT2, BNIPL, BPIFC, CALML3, CALML5, CAPNS2, CARD18, CASP14, CD207,
CDH3, CDHR1, CDSN, CERS3, CLCA2, CLDN1, CLTB, COL17A1, CRCT1, CRYBG2, CST6, CSTA, CTC-518B2.8, CTNNBIP1, CWH43, CYP4F22, DCD, DEFB4A, DEFB4B, DGAT2L6, DMKN, DSC1, DSC2, DSC3, DSG1,
DSG3, DSP, DUOXA1, ELOVL3, ENDOU, EPHX3, EVPL, FAM25A, FAT2, FERMT1, FGFBP1, FLG, FLG2, FOXN1, GJB2, GJB3, GJB4, GJB5, GJB6, GLTP, GPR87, GRHL3, GSDMA, GSDMC, HAL,
HR, IFFO2, IL20RB, IL36G, IL36RN, IL37, IRF6, IVL, JUP, KCNK7, KLF5, KLK10, KLK13, KLK5, KLK7, KLK8, KPLCE, KPRP, KRT1, KRT10, KRT14, KRT15, KRT16, KRT17, KRT2,
KRT25, KRT27, KRT5, KRT6A, KRT6B, KRT6C, KRT71, KRT75, KRT77, KRT79, KRTDAP, LAD1, LCE1A, LCE1B, LCE1C, LCE1E, LCE1F, LCE2A, LCE2B, LCE2C, LCE2D, LCE3D, LCE5A, LCE6A, LGALS7,
LGALS7B, LORICRIN, LY6D, LY6G6C, LYPD3, NCCRP1, NECTIN1, NECTIN4, NIPAL1, PERP, PGLYRP3, PGLYRP4, PI3, PKP1, PKP3, PLA2G2F, PLA2G4D, PLA2G4E, PLA2G4F, PLCH2, PM20D1, PNLIPRP3, POF1B, PPL, PPP1R13L,
PROM2, PSAPL1, PSORS1C2, PTHLH, RARG, RDH12, RP1-20N18.10, S100A14, S100A7, S100A7A, SACK1B, SACK1C, SACK1G, SBSN, SCEL, SDC1, SDR16C5, SDR9C7, SERPINA12, SERPINB12, SERPINB13, SERPINB4, SERPINB5, SERPINB7, SFN,
SH3RF2, SLC10A6, SLURP1, SPINK5, SPRR1A, SPRR1B, SPRR2A, SPRR2B, SPRR2D, SPRR2E, SPRR2F, SPRR2G, SPRR4, SULT2B1, TACSTD2, TCHH, TGM1, TGM3, TMEM79, TNS4, TP63, TRIM29, WFDC5, XG, ZNF750

Gene list: Ichthyosis bullosa of Siemens
